MRPS17
Homo sapiens, Enrichr library huMAP

Set type: proteins that physically interact with the named protein or belong to its complex
Resource: http://proteincomplexes.org/

Genes (17):
DAP3, ERAL1, MRPS11, MRPS14, MRPS18B, MRPS2, MRPS21, MRPS22, MRPS23, MRPS25, MRPS26, MRPS27, MRPS28, MRPS33, MRPS35, MRPS7, MRPS9
